Sorex preblei: curated Gene Ontology annotations
Source: UniProt-GOA
Evidence codes: ISS sequence or structural similarity

mitochondrial inner membrane (cellular component, GO:0005743)
- MT-CYB (Cytochrome b): located in, ISS
